Organism: Danio rerio
Source: ZFIN single-gene phenotypes, by affected structure or process
Aspect: zebrafish anatomy

Genes whose perturbation gives this phenotype (5):
- ankk1 (ankyrin repeat and kinase domain containing 1): (absent) ankk1<qm3/qm3> (TU) ZDB-PUB-220226-24
- gba1 (glucosylceramidase beta 1): (macrophage increased amount) gba1<zf3252/zf3252> (AB/TL) ZDB-PUB-220323-35; (macrophage increased distribution) gba1<zf3252/zf3252> (AB/TL) ZDB-PUB-220323-35
- nos2b (nitric oxide synthase 2b, inducible): (decreased thickness) nos2b<sou2/sou2> (AB) ZDB-PUB-201120-152
- stim2a (tromal interaction molecule 2a): (calcium ion transport increased frequency) stim2a<waw303/waw303>; a4598Tg ZDB-PUB-200902-2; (calcium ion decreased amount) stim2a<waw303/waw303>; a4598Tg ZDB-PUB-200902-2
- stim2b (stromal interaction molecule 2b): (calcium-mediated signaling process quality) stim2b<waw301/waw301>; a4598Tg (AB) ZDB-PUB-200528-3; (calcium-mediated signaling amplitude) stim2b<waw301/waw301>; a4598Tg (AB) ZDB-PUB-200528-3

Phenotype: periventricular grey zone
Tissue located on the ventral side of the optic tectum,  that  contains the cell bodies of most tectal neurons. It is adjacent to the tectal ventricle and opposite the eminentia granularis of the cerebellum.  It also contains a neurogenic niche and has hypothalamic inputs.  The dendrites of neurons from the periventricular grey zones  project their apical dendrites to the stratum opticum and stratum fibrosum et griseum superficale and synapse with retinal axons that project to these layers.
Identifier: ZFA:0000516
Synonyms: periventricular gray zone; periventricular grey zones; periventricular layer; PGZ; strata periventriculare; stratum griseum periventricular
Parent terms: is a anatomical entity; is a portion of tissue; is a multi-tissue structure; part of optic tectum
